# Hmx3 (H6 homeobox 3)

Organism: Mus musculus
Source: RegNetwork

Targets (541):
Gmppb Chrna7 Xrn1 Cxcl16 Adam9 Sfrp2 Mir483 Anxa11 mmu-miR-193b-5p 9530036O11Rik Traf4 mmu-miR-1966-3p Nedd4l Tlk2 Wwtr1 Sap30l mmu-miR-873a-5p Clstn3 Cep41 Emc4 Col4a5 mmu-miR-208a-3p Lzic 9130019P16Rik C1qtnf7
Hoxc11 Iftap Eif3e Zxdc Cryab Dlc1 Isl2 Rsph3b Timm50 Suco Ntf3 Rhbg Cln5 Zswim6 Polr3g Nav1 1700065J11Rik Flna AY074887 Jmjd6 Cyba Synm mmu-miR-133b-5p Ttll8 Mag
Mab21l2 Ric8b Sp5 Mir1954 Ltbp1 Mir6338 mmu-miR-133b-3p Itga8 Mir6538 Cdk15 Hspa1l Mvb12b Mir6397 Pcyt2 Mir375 Mir1892 Wasf1 Kcnk5 Ppp6r1 Nhsl2 Dhx38 Skor1 mmu-miR-3075-5p Hoxb5 Slc22a14
Spmip6 Tusc2 mmu-miR-1199-3p mmu-miR-3104-5p Brcc3dc Coch Dio3os Tmem74b mmu-miR-3060-3p BC089491 mmu-miR-3065-3p Zfp1 Ap4s1 Hoxa11os Ntrk3 Kctd17 Fam229a Npm1 Nkx2-2 Sin3a Cracr2b Rps19 Cdrt4 9530059O14Rik Fam3a
Tpp1 mmu-miR-383-5p Dnajb14 Rps6ka5 mmu-miR-200c-3p Ly6g5b mmu-miR-1929-3p Kat2a Klhl14 Pard6a Prss33 Sirt6 Hoxa1 Iqsec3 mmu-miR-1247-5p Ubap2l mmu-miR-375-5p Med12l Safb Gm12522 mmu-miR-3073b-3p Adora1 Rhog Cdc42 Dctn3
Sypl2 Tm7sf2 Gpr158 Sox9 Gamt P2rx3 mmu-miR-375-3p mmu-miR-3060-5p Plin4 Slc25a3 Cenpb Mir22hg Fgf12 Qdpr Nrg2 Mbnl1 Ccdc116 Rps17 Mir1247 Plpp4 Ccr10 Aak1 Fbxl14 Mir3473b Timm13
Mir6380 mmu-miR-132-5p Ccnd1 Cela1 Stk26 Mir6376 Six2 mmu-miR-132-3p Cbln1 Chct1 Gale mmu-miR-107-5p Adamts14 Kcnd3 Mettl23 Wee1 Ahcyl1 1700123O20Rik Lancl3 Cdkn2c Psd Phf12 Meis2 Lrfn4 Nudt18
Mir5135 Rac2 Aqp1 Thoc6 Wfdc12 mmu-miR-200c-5p Abhd1 mmu-miR-31-5p Large2 Filip1l Atp5mc1 Lonp2 Usf2 Pofut2 Bcl7c Tab2 Tcirg1 Dlx6 Snrpg Slc14a1 Plekhn1 Dusp4 Lad1 Grid1 E030025P04Rik
Rrm1 mmu-miR-187-3p Rimbp3 Arpc5 9630001P10Rik Mir759 mmu-miR-5623-5p Sowahb Ppm1f Cntd1 Sgcb Npbwr1 mmu-miR-676-3p Klf3 Snrpc 9530082P21Rik Slc35d1 Sox11 Dcp1a Tm6sf2 Xk mmu-miR-212-3p Chad Oxr1 Prr18
mmu-miR-1199-5p Wdr81 Rnf112 Stub1 Myf5 Eogt Tcf25 mmu-miR-383-3p Tbc1d22a Tnrc6b Gse1 mmu-miR-676-5p Prrt1 Dchs1 Hpcal4 Mir22 Acsl4 Xpot Chst14 Crim1 mmu-miR-1247-3p Uqcr11 Flnb Zbtb7c Ccnd2
Rhoj Ppfibp2 mmu-miR-193b-3p Actr10 Sik1 Mnat1 Npdc1 Hunk Hoxc12 Rprml A930019D19Rik Adam23 Spef1 Rpl37a Sync Hsp90ab1 Jph3 C9orf72 Galr3 mmu-miR-5105 Svep1 mmu-miR-3073b-5p Plekhh3 Brsk2 Astn2
Foxl2os Tacc3 Hus1b Adam8 Hs6st3 Katnb1 Cacng6 Ntn4 0610040F04Rik Slc25a2 Arhgap24 mmu-miR-3082-3p Mir200c E2f5 Mafa 2900052N01Rik 9430041J12Rik Mir5116 Sypl1 mmu-miR-212-5p Gm11762 Nfatc3 Adm Grhl1 Cdk2ap2
Abtb2 Heatr9 R3hdm1 mmu-miR-3066-5p Rarg Atp6v0e2 Nr2f1 B3gat1 Limch1 Rac1 BC037704 Emx2os Cnot6l Cacna1s Mir141 Tbl1x Dhrs1 mmu-miR-3082-5p Lpp Alx1 Atxn7l1 mmu-miR-141-3p Dmrt3 A230070E04Rik Mybpc2
Nr2f2 A830019L24Rik mmu-miR-483-5p Mir1963 Smap2 Emsy Zfp362 mmu-miR-3066-3p Tjap1 Nbeal2 mmu-miR-598-5p mmu-miR-505-3p Phlda2 Micall1 Myh10 mmu-miR-505-5p Uso1 Rhoq Nup155 9930014A18Rik Rfx5 mmu-miR-5115 Fam43b Scaf4 D930020B18Rik
Cnppd1 Itgb5 Dnase1l2 Mybl1 Tnfrsf12a Chpt1 mmu-miR-107-3p Echdc2 Nudt11 Apoe H2-D1 Tmem145 Xrn2 Lztr1 Spesp1 Catsperz Tcfl5 Ppp1r14a Mir688 E2f4 Plod1 Pde1b Eif5a Cdkl5 Flnc
Gng12 Kif13a Pax9 Exosc8 mmu-miR-3065-5p mmu-miR-208a-5p mmu-miR-1955-3p Nup210 Sema7a mmu-miR-1929-5p Cyb561d1 Npr1 Tbx2 Dusp13 Usp12 Sav1 Cfb mmu-miR-141-5p mmu-miR-31-3p Acp1 Slc34a1 Sspo Nlgn1 Nhsl1 Caap1
Oacyl Pitpnm1 mmu-miR-1186a Hgh1 Ppp6r2 Klf4 Mir568 Mir1900 Slc26a1 mmu-miR-22-3p Sowaha Wfdc9 Twnk Qki Yaf2 Fcgr1 Naa11 Arap1 Pbx2 Cst3 Olfm1 Cpeb1 Dcp1b Rnaseh2a Mir6360
Polr1a Gpsm1 Clic3 Sdr9c7 Lrr1 Pced1a Mnmip1 Hspd1 Igf2r mmu-miR-3104-3p C1qtnf12 mmu-miR-3075-3p Sbspon Elmo1 Bmp6 Maf1 Stmn1 Stat4 Evx1os Lmbr1 Mex3b Zc3h6 Gm15612 Mir1893 Esrra
Pnma2 Grm3 Smkr1-ps Fbxl15 H2-M5 Pip4k2b Fstl5 Mllt10 mmu-miR-5623-3p Pde4dip Hephl1 Syp Nr2e1 Cic Gm5105 Zfp800 Dnpep Eml5 Dll4 mmu-miR-22-5p Lhfpl1 Baiap2 Slc20a1 Cbln2 Fgfr3
mmu-miR-873a-3p Ndufaf8 mmu-miR-1966-5p Cltc Dnajb3 Ccn1 Rpl36 Mir6244 Elavl3 Rbm3os Plpp3 Oplah Obsl1 Mypn Cptp Thumpd1 H2-L mmu-miR-187-5p Kbtbd3 Abhd17b Zfp512b Loxl3 Mir28b Rhov Pcdh8
mmu-miR-483-3p C2cd4c Agap2 Mcf2l Hoxb6 Mir2137 Morn2 mmu-miR-1955-5p Baiap2l2 Evc2 mmu-miR-598-3p Tmem86b Snx21 2810002D19Rik Cnnm3 Mir1971 Omg Cbx3 Lmna Macrod1 Smarcd1 Slc33a2 Cdkn1c Jtb Arhgap6
Qars1 Ascl5 Plcb1 Ccl5 Spred2 Wdr1 Cacna1b Tenm4 Snx22 Hal Mir505 Pik3cg Smg1 Mapk12 9430021M05Rik Mir3082
